dermis
Danio rerio, FishEnrichr library Anatomy GeneRIF Predicted zscore

Set type: genes predicted for the term from their co-expression with genes already linked to it

Genes (49):
fbn3 cemip2 cyp26a1 smarca4a fbl vcanb dld alcamb etv4 frem3 snai1b ntn2 ptch2 gpc4 lama1 dvl2 vangl2 adgrg6 col4a5 ephb4a hdac1 and2 prdm5 fras1 smo
hoxb1a cdx4 crabp2a epha4a gli2a cdon yap1 itga8 fgfr1a gli2b sae1 frem1b notch3 snai1a wnt5b lama5 lamb1a hmcn2 gli1 meox1 greb1 and1 col4a6 hoxd4a
